# NU6102

Organism: Homo sapiens
Source: Probes & Drugs

Targets (22):
- CCNA1 (cyclin A1): biochemical pActivity 8.27
- CCNA2 (cyclin A2): biochemical pActivity 8.04; cellular pActivity 8.22
- CCNB1 (cyclin B1): biochemical pActivity 7.32; cellular pActivity 6.72
- CCNB2 (cyclin B2): biochemical pActivity 8.02
- CCNB3 (cyclin B3): biochemical pActivity 8.02
- CCND1 (cyclin D1): cellular pActivity 6.27
- CCNE1 (cyclin E1): biochemical pActivity 8.16; cellular pActivity 7.66
- CCNH (cyclin H): cellular pActivity 5.6
- CCNT1 (cyclin T1): cellular pActivity 5.68
- CDK1 (cyclin dependent kinase 1): biochemical pActivity 7.32; cellular pActivity 6.72
- CDK2 (cyclin dependent kinase 2): inhibitor; biochemical pActivity 7.1
- CDK4 (cyclin dependent kinase 4): inhibitor; biochemical pActivity 5.8
- CDK5 (cyclin dependent kinase 5): biochemical pActivity 6.32
- CDK5R1 (cyclin dependent kinase 5 regulatory subunit 1): cellular pActivity 6.93
- CDK7 (cyclin dependent kinase 7): biochemical pActivity 5.36
- CDK9 (cyclin dependent kinase 9): biochemical pActivity 5.96
- CHEK1 (checkpoint kinase 1): inhibitor
- DYRK1A (dual specificity tyrosine phosphorylation regulated kinase 1A): biochemical pActivity 6.05
- GSK3B (glycogen synthase kinase 3 beta): inhibitor; biochemical pActivity 7.4
- MNAT1 (MNAT1 component of CDK activating kinase): cellular pActivity 5.6
- PDK1 (pyruvate dehydrogenase kinase 1): biochemical pActivity 6.1
- ROCK2 (Rho associated coiled-coil containing protein kinase 2): biochemical pActivity 6.22
